positive regulation of cell population proliferation
Homo sapiens, miEAA, miRPathDB GO Biological process mature

microRNAs (106):
hsa-let-7a-5p, hsa-let-7c-5p, hsa-miR-1-5p, hsa-miR-101-3p, hsa-miR-106a-5p, hsa-miR-107, hsa-miR-1181, hsa-miR-124-3p, hsa-miR-125a-5p, hsa-miR-125b-5p, hsa-miR-126-3p, hsa-miR-128-3p, hsa-miR-130a-3p, hsa-miR-133b, hsa-miR-135a-5p, hsa-miR-135b-5p, hsa-miR-138-5p, hsa-miR-140-5p, hsa-miR-141-3p, hsa-miR-143-3p, hsa-miR-144-3p, hsa-miR-145-5p, hsa-miR-146a-5p, hsa-miR-1471, hsa-miR-148a-3p,
hsa-miR-148b-3p, hsa-miR-152-3p, hsa-miR-153-3p, hsa-miR-155-5p, hsa-miR-181a-5p, hsa-miR-181b-5p, hsa-miR-181c-5p, hsa-miR-182-5p, hsa-miR-184, hsa-miR-185-5p, hsa-miR-18a-5p, hsa-miR-193a-3p, hsa-miR-196b-5p, hsa-miR-198, hsa-miR-199a-3p, hsa-miR-199a-5p, hsa-miR-19a-3p, hsa-miR-200a-3p, hsa-miR-200b-3p, hsa-miR-200c-3p, hsa-miR-200c-5p, hsa-miR-203a-3p, hsa-miR-203a-5p, hsa-miR-204-5p, hsa-miR-205-5p,
hsa-miR-206, hsa-miR-21-5p, hsa-miR-214-3p, hsa-miR-218-5p, hsa-miR-22-3p, hsa-miR-221-3p, hsa-miR-223-3p, hsa-miR-23a-3p, hsa-miR-23b-3p, hsa-miR-26a-5p, hsa-miR-26b-5p, hsa-miR-27a-3p, hsa-miR-27a-5p, hsa-miR-29a-3p, hsa-miR-29b-3p, hsa-miR-29c-3p, hsa-miR-30a-3p, hsa-miR-30e-3p, hsa-miR-3191-5p, hsa-miR-326, hsa-miR-33a-5p, hsa-miR-34a-3p, hsa-miR-34a-5p, hsa-miR-34b-5p, hsa-miR-34c-5p,
hsa-miR-376c-3p, hsa-miR-4256, hsa-miR-4260, hsa-miR-429, hsa-miR-4464, hsa-miR-449a, hsa-miR-451a, hsa-miR-452-5p, hsa-miR-4761-3p, hsa-miR-486-5p, hsa-miR-487b-3p, hsa-miR-491-5p, hsa-miR-494-3p, hsa-miR-495-3p, hsa-miR-497-5p, hsa-miR-524-5p, hsa-miR-543, hsa-miR-582-5p, hsa-miR-585-3p, hsa-miR-618, hsa-miR-625-3p, hsa-miR-630, hsa-miR-6716-3p, hsa-miR-6740-5p, hsa-miR-708-5p,
hsa-miR-892b, hsa-miR-9-3p, hsa-miR-9-5p, hsa-miR-92a-2-5p, hsa-miR-96-5p, hsa-miR-98-5p
